Compounds and their targets, Probes & Drugs
Organism: Homo sapiens

METHYLNALTREXONE: OPRK1 (antagonist; biochemical pActivity 8.2; cellular pActivity 7.7); OPRD1 (antagonist; biochemical pActivity 6.05; cellular pActivity 5.88); OPRM1 (antagonist; biochemical pActivity 8.7; cellular pActivity 8.18; drug target)
probe 2.1 [PMID: 24187130]: OPRK1 (biased agonist, agonist; biochemical pActivity 7.07)
GR-45809: OPRK1 (biochemical pActivity 10.0)
PD188744: OPRK1 (biochemical pActivity 10.33); OPRD1 (biochemical pActivity 9.32); OPRM1 (biochemical pActivity 9.11)
ICL-199,441 HYDROCHLORIDE: OPRK1 (biochemical pActivity 10.4); OPRM1 (biochemical pActivity 7.28); OPRD1 (biochemical pActivity 7.62)
ALACEPRIL: OPRK1 (biochemical pActivity 4.68); ACE (modulator)
ALMITRINE: OPRK1 (biochemical pActivity 4.75); ATP1A1 (binding agent)
BECLOBRATE: OPRK1 (biochemical pActivity 4.8)
TROMANTADINE: OPRK1 (biochemical pActivity 4.96)
PD229796: OPRK1 (biochemical pActivity 5.01); NPSR1 (biochemical pActivity 4.9); ALDH1A1 (biochemical pActivity 4.55)
PD133148: OPRK1 (biochemical pActivity 5.07)
PD061662: OPRK1 (biochemical pActivity 5.08); MAPT (biochemical pActivity 4.7); RAB9A (biochemical pActivity 5.5)
ALOGLIPTIN: OPRK1 (biochemical pActivity 5.08); OPRM1 (biochemical pActivity 5.06); DPP4 (inhibitor; biochemical pActivity 8.5; cellular pActivity 8.35; drug target)
codeine-6-methyl ether: OPRK1 (biochemical pActivity 5.27); OPRD1 (biochemical pActivity 5.36); OPRM1 (biochemical pActivity 5.72)
SALVINICIN A: OPRK1 (biochemical pActivity 5.39; cellular pActivity 6.41)
ML190 Analog: OPRK1 (biochemical pActivity 5.46)
PD091841: OPRK1 (biochemical pActivity 5.51)
ML138 Analog: OPRK1 (biochemical pActivity 5.54)
ML350 Analog: OPRK1 (biochemical pActivity 5.58; cellular pActivity 5.58)
PD091307: OPRK1 (biochemical pActivity 5.64; cellular pActivity 5.63); OPRL1 (cellular pActivity 7.05)
PD092915: OPRK1 (biochemical pActivity 5.65); SIGMAR1 (biochemical pActivity 6.76)
PD092486: OPRK1 (biochemical pActivity 5.66); OPRD1 (biochemical pActivity 7.0); OPRM1 (biochemical pActivity 7.66)
PD092484: OPRK1 (biochemical pActivity 5.66); OPRD1 (biochemical pActivity 7.54); OPRM1 (biochemical pActivity 7.55)
CYPRODIME: OPRK1 (biochemical pActivity 5.66); OPRM1 (biochemical pActivity 8.12)
PMID27607364-Compound-10: OPRK1 (biochemical pActivity 5.66); TSPO (biochemical pActivity 8.61; cellular pActivity 8.09)
ML139 Analog: OPRK1 (biochemical pActivity 5.7); HTT (biochemical pActivity 5.25)
ML140 Analog: OPRK1 (biochemical pActivity 5.77)
PD092901: OPRK1 (biochemical pActivity 5.8); SIGMAR1 (biochemical pActivity 7.63)
PD133147: OPRK1 (biochemical pActivity 5.85)
PD092488: OPRK1 (biochemical pActivity 5.85); OPRM1 (biochemical pActivity 7.49); OPRD1 (biochemical pActivity 7.17)
PD233872: OPRK1 (biochemical pActivity 5.88; cellular pActivity 6.76)
PROPOXYPHENE: OPRK1 (biochemical pActivity 5.91); OPRD1 (biochemical pActivity 6.42); OPRM1 (biochemical pActivity 7.46)
Dihydroheroin: OPRK1 (biochemical pActivity 5.91); OPRM1 (biochemical pActivity 7.34)
PD092492: OPRK1 (biochemical pActivity 5.92); OPRD1 (biochemical pActivity 7.2); OPRM1 (biochemical pActivity 7.18)
ML190 Analog: OPRK1 (biochemical pActivity 5.93)
PD206059: OPRK1 (biochemical pActivity 5.93); OPRD1 (biochemical pActivity 4.51); OPRM1 (biochemical pActivity 6.67; cellular pActivity 6.98)
ML190 Analog: OPRK1 (biochemical pActivity 5.94)
PD092913: OPRK1 (biochemical pActivity 5.96); SIGMAR1 (biochemical pActivity 7.4); OPRM1 (biochemical pActivity 5.48)
H-Cpa-Gly-Gly-Phe-Met-OH: OPRK1 (biochemical pActivity 5.99); OPRD1 (biochemical pActivity 8.51); OPRM1 (biochemical pActivity 7.2)
METHADYL ACETATE: OPRK1 (biochemical pActivity 5.99); OPRM1 (agonist; biochemical pActivity 8.01); OPRD1 (biochemical pActivity 6.77)
